# PMC3470785-NIHMS377161-supplement-3.pdf-309-PDGFRB PDGFRB

Organism: Homo sapiens
Source: Enrichr library Rummagene kinases
Set type: gene sets mined from supplementary tables of open-access papers
Resource: https://rummagene.com/

Genes (36):
- IRF4 (interferon regulatory factor 4)
- TCEA1 (transcription elongation factor A1)
- PDIA3 (protein disulfide isomerase family A member 3)
- YWHAG (tyrosine 3-monooxygenase/tryptophan 5-monooxygenase activation protein gamma)
- FMR1NB (FMR1 neighbor)
- LYPD5 (LY6/PLAUR domain containing 5)
- PSMB9 (proteasome 20S subunit beta 9)
- SULT1A3 (sulfotransferase family 1A member 3)
- PLAGL1 (PLAG1 like zinc finger 1)
- DRD2 (dopamine receptor D2)
- EFNB1 (ephrin B1)
- ZNF277 (zinc finger protein 277)
- NAP1L5 (nucleosome assembly protein 1 like 5)
- NXN (nucleoredoxin)
- LAPTM5 (lysosomal protein transmembrane 5)
- MRPL16 (mitochondrial ribosomal protein L16)
- KLHL8 (kelch like family member 8)
- CLEC4E (C-type lectin domain family 4 member E)
- NUTM1 (NUT midline carcinoma family member 1)
- PCTP (phosphatidylcholine transfer protein)
- ARL14EP (ARF like GTPase 14 effector protein)
- HR (HR lysine demethylase and nuclear receptor corepressor)
- CLK4 (CDC like kinase 4)
- IFNGR1 (interferon gamma receptor 1)
- PTGER3 (prostaglandin E receptor 3)
- SULT1A1 (sulfotransferase family 1A member 1)
- PHYHD1 (phytanoyl-CoA dioxygenase domain containing 1)
- TUFT1 (tuftelin 1)
- SULT1A4 (sulfotransferase family 1A member 4)
- SULT1A2 (sulfotransferase family 1A member 2)
- RAB20 (RAB20, member RAS oncogene family)
- ELF5 (E74 like ETS transcription factor 5)
- SFT2D2 (SFT2 domain containing 2)
- BTBD7 (BTB domain containing 7)
- SYTL5 (synaptotagmin like 5)
- DPH7 (diphthamide biosynthesis 7)

Study: PMC3470785
